dendritic
Homo sapiens, Harmonizome dataset Phosphosite Textmining Biological Term Annotations

Set type: biological term
Association: protein-biological term associations by occurrence of biological term in abstracts of publications describing phosphosite on protein
Measurement: association by text-mining

Genes (121):
- MTOR (mechanistic target of rapamycin kinase)
- GSK3B (glycogen synthase kinase 3 beta)
- CD300LB (CD300 molecule like family member b)
- MSN (moesin)
- PRKCG (protein kinase C gamma)
- ADD1 (adducin 1)
- LIMK1 (LIM domain kinase 1)
- IFNAR1 (interferon alpha and beta receptor subunit 1)
- PIN1 (peptidylprolyl cis/trans isomerase, NIMA-interacting 1)
- MDM2 (MDM2 proto-oncogene)
- PACSIN1 (protein kinase C and casein kinase substrate in neurons 1)
- FOXO3 (forkhead box O3)
- FUS (FUS DNA/RNA binding protein)
- CTNND2 (catenin delta 2)
- RPS6 (ribosomal protein S6)
- LRRC4C (leucine rich repeat containing 4C)
- CKAP4 (cytoskeleton associated protein 4)
- PSMC5 (proteasome 26S subunit, ATPase 5)
- BAD (BCL2 associated agonist of cell death)
- RAB3IP (RAB3A interacting protein)
- RPS6KA1 (ribosomal protein S6 kinase A1)
- MAPT (microtubule associated protein tau)
- SGK1 (serum/glucocorticoid regulated kinase 1)
- NFKBIA (NFKB inhibitor alpha)
- POLR2A (RNA polymerase II subunit A)
- SLAMF1 (signaling lymphocytic activation molecule family member 1)
- ABI1 (abl interactor 1)
- AAK1 (AP2 associated kinase 1)
- FOXO1 (forkhead box O1)
- MEF2A (myocyte enhancer factor 2A)
- CFL1 (cofilin 1)
- SRC (SRC proto-oncogene, non-receptor tyrosine kinase)
- GRIN2A (glutamate ionotropic receptor NMDA type subunit 2A)
- NEUROD1 (neuronal differentiation 1)
- ITPKA (inositol-trisphosphate 3-kinase A)
- ADD2 (adducin 2)
- OPRM1 (opioid receptor mu 1)
- RPS6KB1 (ribosomal protein S6 kinase B1)
- RASGRF1 (Ras protein specific guanine nucleotide releasing factor 1)
- NTRK2 (neurotrophic receptor tyrosine kinase 2)
- DLG4 (discs large MAGUK scaffold protein 4)
- NCKIPSD (NCK interacting protein with SH3 domain)
- CARD9 (caspase recruitment domain family member 9)
- MAPK3 (mitogen-activated protein kinase 3)
- GABBR1 (gamma-aminobutyric acid type B receptor subunit 1)
- PPP1R1B (protein phosphatase 1 regulatory inhibitor subunit 1B)
- KALRN (kalirin RhoGEF kinase)
- MARCKS (myristoylated alanine rich protein kinase C substrate)
- FMR1 (fragile X messenger ribonucleoprotein 1)
- GSK3A (glycogen synthase kinase 3 alpha)
- RELA (RELA proto-oncogene, NF-kB subunit)
- KCND2 (potassium voltage-gated channel subfamily D member 2)
- CAMK2B (calcium/calmodulin dependent protein kinase II beta)
- TIAM1 (TIAM Rac1 associated GEF 1)
- SNCA (synuclein alpha)
- RAB11FIP5 (RAB11 family interacting protein 5)
- STMN1 (stathmin 1)
- FOSB (FosB proto-oncogene, AP-1 transcription factor subunit)
- IDO1 (indoleamine 2,3-dioxygenase 1)
- CAMK1 (calcium/calmodulin dependent protein kinase I)
- PANX2 (pannexin 2)
- IRAK1 (interleukin 1 receptor associated kinase 1)
- FOS (Fos proto-oncogene, AP-1 transcription factor subunit)
- PPP2CA (protein phosphatase 2 catalytic subunit alpha)
- DLG2 (discs large MAGUK scaffold protein 2)
- CAMK2A (calcium/calmodulin dependent protein kinase II alpha)
- KSR1 (kinase suppressor of ras 1)
- TAOK2 (TAO kinase 2)
- GRIN1 (glutamate ionotropic receptor NMDA type subunit 1)
- KCNJ6 (potassium inwardly rectifying channel subfamily J member 6)
- DBN1 (drebrin 1)
- ELK1 (ETS transcription factor ELK1)
- EIF4G3 (eukaryotic translation initiation factor 4 gamma 3)
- WASL (WASP like actin nucleation promoting factor)
- STMN3 (stathmin 3)
- ANP32B (acidic nuclear phosphoprotein 32 family member B)
- PPP1R9B (protein phosphatase 1 regulatory subunit 9B)
- PLCG1 (phospholipase C gamma 1)
- DYNLT1 (dynein light chain Tctex-type 1)
- CTNNB1 (catenin beta 1)
- PHACTR3 (phosphatase and actin regulator 3)
- MECP2 (methyl-CpG binding protein 2)
- STAT2 (signal transducer and activator of transcription 2)
- NF2 (NF2, moesin-ezrin-radixin like (MERLIN) tumor suppressor)
- IRF3 (interferon regulatory factor 3)
- SYN1 (synapsin I)
- FLNA (filamin A)
- CREB1 (cAMP responsive element binding protein 1)
- PTK2B (protein tyrosine kinase 2 beta)
- DCX (doublecortin)
- GRIA1 (glutamate ionotropic receptor AMPA type subunit 1)
- CACNA1C (calcium voltage-gated channel subunit alpha1 C)
- PDE10A (phosphodiesterase 10A)
- PAK1 (p21 (RAC1) activated kinase 1)
- LIMK2 (LIM domain kinase 2)
- STK38 (serine/threonine kinase 38)
- MAPK1 (mitogen-activated protein kinase 1)
- GRIA2 (glutamate ionotropic receptor AMPA type subunit 2)
- PPP1CA (protein phosphatase 1 catalytic subunit alpha)
- SAMHD1 (SAM and HD domain containing deoxynucleoside triphosphate triphosphohydrolase 1)
- DLG1 (discs large MAGUK scaffold protein 1)
- GABBR2 (gamma-aminobutyric acid type B receptor subunit 2)
- MYL9 (myosin light chain 9)
- PTK2 (protein tyrosine kinase 2)
- CACNA1D (calcium voltage-gated channel subunit alpha1 D)
- NEUROG2 (neurogenin 2)
- LAT2 (linker for activation of T cells family member 2)
- STAT1 (signal transducer and activator of transcription 1)
- SDC2 (syndecan 2)
- DPYSL2 (dihydropyrimidinase like 2)
- RAP1GAP (RAP1 GTPase activating protein)
- IKBKB (inhibitor of nuclear factor kappa B kinase subunit beta)
- MAPK14 (mitogen-activated protein kinase 14)
- ITGB2 (integrin subunit beta 2)
- RAF1 (Raf-1 proto-oncogene, serine/threonine kinase)
- EZR (ezrin)
- AKT1 (AKT serine/threonine kinase 1)
- CPEB1 (cytoplasmic polyadenylation element binding protein 1)
- PI4KB (phosphatidylinositol 4-kinase beta)
- WASF1 (WASP family member 1)
- CHUK (component of inhibitor of nuclear factor kappa B kinase complex)
